# MP_VASCULAR_SMOOTH_MUSCLE_HYPERTROPHY

Organism: Mus musculus
Source: MSigDB 2026.2.Mm, Mammalian Phenotype Ontology

increase in size or thickness of the smooth muscle of the vascular wall

Members (8):
Foxm1 Ahr Adora2a Ada Agtr2 Itga7 Cacnb3 Pdc

Exact source: MP:0002975
